Structure: nervous system (part 2 of 3)
Species: Caenorhabditis elegans
Database: Alliance of Genome Resources curated wild-type expression
Description: Complement of nervous tissue (neurones, nerves, receptors and support cells) serving to detect, relay and coordinate information about an animal's internal and external environments and to initiate and integrate its effector responses and activities.
Identifier: WBbt:0005735
Parent terms: is a Organ system
Child terms with annotated genes: neuron (3372); ganglion (2214); pharyngeal nervous system (349); somatic nervous system (1656); accessory cell (191)
Further genes annotated only to more specific terms: 2283

Genes expressed here, continued:
- grp-1: (Nematoda Life Stage, in situ reporter) PMID:15338614
- gsp-1: (Nematoda Life Stage, in situ reporter) PMID:15338614
- gsp-2: (Nematoda Life Stage, RNA in situ) PMID:12837290; (Nematoda Life Stage, in situ reporter) PMID:15338614
- gspd-1: (Nematoda Life Stage, in situ reporter) PMID:15338614
- gss-1: (Nematoda Life Stage, in situ reporter) PMID:15338614
- gst-10: (Nematoda Life Stage, in situ reporter) PMID:15338614
- gst-38: (Nematoda Life Stage, in situ reporter) PMID:15338614
- gst-4: (Nematoda Life Stage, in situ reporter) PMID:15338614
- gta-1: (Nematoda Life Stage, in situ reporter) PMID:15338614
- gtf-2H4: (Nematoda Life Stage, in situ reporter) PMID:15338614
- gtl-1: (Nematoda Life Stage, in situ reporter) PMID:15338614
- haf-7: (Nematoda Life Stage, in situ reporter) PMID:15338614
- haly-1: (Nematoda Life Stage, in situ reporter) PMID:15338614
- ham-3: (Nematoda Life Stage, in situ reporter) PMID:15338614
- har-1: (Nematoda Life Stage, in situ reporter) PMID:15338614
- hda-1: (Nematoda Life Stage, immunohistochemistry) PMID:16313898
- hel-1: (Nematoda Life Stage, in situ reporter) PMID:15338614
- hex-1: (Nematoda Life Stage, in situ reporter) PMID:15338614
- hid-1: (Nematoda Life Stage, in situ reporter) PMID:21115972
- hinf-1 (C2H2-type domain-containing protein): (Nematoda Life Stage, in situ reporter) PMID:15338614
- his-13: (Nematoda Life Stage, in situ reporter) PMID:15338614
- his-4: (Nematoda Life Stage, in situ reporter) PMID:15338614
- his-61: (Nematoda Life Stage, in situ reporter) PMID:15338614
- his-64: (Nematoda Life Stage, in situ reporter) PMID:15338614
- his-71: (Nematoda Life Stage, in situ reporter) PMID:15338614
- hlh-30: (Nematoda Life Stage, in situ reporter) PMID:34323215; (Nematoda Life Stage, in situ reporter) PMID:15338614
- hlh-34: (Nematoda Life Stage, in situ reporter) PMID:15338614
- hmg-1.2: (Nematoda Life Stage, in situ reporter) PMID:15338614
- hmg-11: (Nematoda Life Stage, in situ reporter) PMID:15338614
- hmit-1.3: (Nematoda Life Stage, in situ reporter) PMID:15338614
- hnd-1: (Nematoda Life Stage, in situ reporter) PMID:15338614
- hosl-1: (Nematoda Life Stage, in situ reporter) PMID:15338614
- hpo-11: (Nematoda Life Stage, in situ reporter) PMID:15338614
- hpo-29: (Nematoda Life Stage, in situ reporter) PMID:15338614
- hpo-9 (BTB/POZ domain-containing protein 9): (Nematoda Life Stage, in situ reporter) PMID:15338614
- hrg-13: (Nematoda Life Stage, in situ reporter) PMID:15338614
- hsb-1: (Nematoda Life Stage, in situ reporter) PMID:15338614
- hsp-16.48: (Nematoda Life Stage, in situ reporter) PMID:26773049
- hsp-3: (Nematoda Life Stage, in situ reporter) PMID:15338614
- hum-1: (Nematoda Life Stage, in situ reporter) PMID:15338614
- hyl-1: (Nematoda Life Stage, in situ reporter) PMID:15338614
- idha-1: (Nematoda Life Stage, in situ reporter) PMID:15338614
- idhb-1: (Nematoda Life Stage, in situ reporter) PMID:15338614
- ife-4: (Nematoda Life Stage, in situ reporter) PMID:15338614
- ift-20: (Nematoda Life Stage, in situ reporter) PMID:15338614
- ift-81 (Intraflagellar transport protein 81 homolog): (Nematoda Life Stage, in situ reporter) PMID:15338614
- ifta-1: (Nematoda Life Stage, in situ reporter) PMID:15338614
- igcm-1 (B-cell receptor CD22-like): (Nematoda Life Stage, in situ reporter) PMID:15338614
- imp-1: (Nematoda Life Stage, in situ reporter) PMID:15338614
- imph-1: (Nematoda Life Stage, in situ reporter) PMID:15338614
- ins-17: (Nematoda Life Stage, in situ reporter) PMID:15338614
- ins-22 (putative insulin-like peptide alpha-type 2): (Nematoda Life Stage, in situ reporter) PMID:19875417
- ins-26: (Nematoda Life Stage, in situ reporter) PMID:19875417
- ins-3: (Nematoda Life Stage, in situ reporter) PMID:19875417
- ins-32: (Nematoda Life Stage, in situ reporter) PMID:19875417
- ins-4: (Nematoda Life Stage, in situ reporter) PMID:19875417
- ipla-1: (Nematoda Life Stage, in situ reporter) PMID:15338614
- ipla-6: (Nematoda Life Stage, in situ reporter) PMID:15338614
- isp-1: (Nematoda Life Stage, in situ reporter) PMID:15338614
- istr-1: (Nematoda Life Stage, in situ reporter) PMID:15338614
- jhdm-1: (Nematoda Life Stage, in situ reporter) PMID:15338614
- jun-1 (BZIP domain-containing protein;Transcription factor jun-1): (Nematoda Life Stage, in situ reporter) PMID:17244357
- K04F10.2: (Nematoda Life Stage, in situ reporter) PMID:15338614
- K05D4.9: (Nematoda Life Stage, in situ reporter) PMID:15338614
- K06H6.2: (Nematoda Life Stage, in situ reporter) PMID:19875417
- K06H7.8: (Nematoda Life Stage, in situ reporter) PMID:15338614
- K09A9.6: (Nematoda Life Stage, in situ reporter) PMID:15338614
- K11C4.2: (Nematoda Life Stage, in situ reporter) PMID:15338614
- kap-1: (Nematoda Life Stage, in situ reporter) PMID:15338614
- kars-1: (Nematoda Life Stage, in situ reporter) PMID:15338614
- kcnl-2: (Nematoda Life Stage, in situ reporter) PMID:24040423
- kdin-1: (Nematoda Life Stage, in situ reporter) PMID:15338614
- kel-20: (Nematoda Life Stage, in situ reporter) PMID:15338614
- kel-3: (Nematoda Life Stage, in situ reporter) PMID:15338614
- kin-1: (Nematoda Life Stage, in situ reporter) PMID:15338614
- kin-18: (Nematoda Life Stage, in situ reporter) PMID:15338614
- kin-19: (Nematoda Life Stage, in situ reporter) PMID:15338614; (Nematoda Life Stage, in situ reporter) PMID:20711477
- kin-29: (Nematoda Life Stage, in situ reporter) PMID:31619445
- kin-5: (Nematoda Life Stage, in situ reporter) PMID:15338614
- klc-2: (Nematoda Life Stage, in situ reporter) PMID:15338614
- klp-13: (Nematoda Life Stage, in situ reporter) PMID:15338614
- klp-20: (Nematoda Life Stage, in situ reporter) PMID:15338614
- klp-4 (Kinesin motor domain-containing protein): (Nematoda Life Stage, in situ reporter) PMID:22855524; (Nematoda Life Stage, in situ reporter) PMID:15338614
- klp-6: (Nematoda Life Stage, in situ reporter) PMID:15338614
- kpc-1: (Nematoda Life Stage, in situ reporter) PMID:25232734
- kvs-3: (Nematoda Life Stage, in situ reporter) PMID:33259792
- kvs-4: (Nematoda Life Stage, in situ reporter) PMID:33259792
- lat-1: (Nematoda Life Stage, in situ reporter) PMID:15338614
- ldh-1: (Nematoda Life Stage, in situ reporter) PMID:15338614
- ldp-1: (Nematoda Life Stage, in situ reporter) PMID:15338614
- lep-5: (L3 larva Ce, in situ reporter) PMID:30956008; (L2 larva Ce, in situ reporter) PMID:30956008
- let-19 (Mediator of RNA polymerase II transcription subunit 13): (Nematoda Life Stage, in situ reporter) PMID:15338614
- let-2 (Collagen alpha-2(IV) chain): (Nematoda Life Stage, in situ reporter) PMID:15338614
- let-418: (Nematoda Life Stage, in situ reporter) PMID:15338614
- let-502: (Nematoda Life Stage, in situ reporter) PMID:15338614
- let-653: (Nematoda Life Stage, in situ reporter) PMID:15338614
- let-754: (Nematoda Life Stage, in situ reporter) PMID:15338614
- let-756: (Nematoda Life Stage, in situ reporter) PMID:15338614
- let-92: (Nematoda Life Stage, in situ reporter) PMID:15338614
- lev-9: (Nematoda Life Stage, in situ reporter) PMID:15338614
- lgc-46: (Nematoda Life Stage, in situ reporter) PMID:27782882
- lgc-56: (Nematoda Life Stage, in situ reporter) PMID:15338614
- lgg-1: (Nematoda Life Stage, in situ reporter) PMID:12958363; (Nematoda Life Stage, in situ reporter) PMID:15338614
- lhpp-1: (Nematoda Life Stage, in situ reporter) PMID:15338614
- lim-4: (Nematoda Life Stage, in situ reporter) PMID:15338614
- lin-10: (Nematoda Life Stage, in situ reporter) PMID:15338614
- lin-11: (Nematoda Life Stage, in situ reporter) PMID:15338614
- lin-13: (Nematoda Life Stage, in situ reporter) PMID:15338614
- lin-22: (Nematoda Life Stage, in situ reporter) PMID:15338614
- lin-24: (Nematoda Life Stage, in situ reporter) PMID:15338614
- lin-28: (L1 larva Ce, in situ reporter) PMID:30599092; (L2 larva Ce, in situ reporter) PMID:30599092
- lin-29: (Nematoda Life Stage, in situ reporter) PMID:17244357
- lin-40: (Nematoda Life Stage, in situ reporter) PMID:15338614
- lin-41: (larva Ce, expression assay) PMID:30599092
- lip-1: (Nematoda Life Stage, in situ reporter) PMID:15338614
- lis-1: (Nematoda Life Stage, in situ reporter) PMID:15338614
- lmbr-1: (Nematoda Life Stage, in situ reporter) PMID:15338614
- lmd-3: (Nematoda Life Stage, in situ reporter) PMID:15338614
- lmtr-2: (Nematoda Life Stage, in situ reporter) PMID:15338614
- lnkn-1: (Nematoda Life Stage, in situ reporter) PMID:15338614
- lonp-1: (Nematoda Life Stage, in situ reporter) PMID:15338614
- lpd-2: (Nematoda Life Stage, in situ reporter) PMID:17244357
- lron-5: (Nematoda Life Stage, in situ reporter) PMID:15338614
- lrp-2: (Nematoda Life Stage, in situ reporter) PMID:15338614
- lst-6: (Nematoda Life Stage, in situ reporter) PMID:15338614
- lsy-2 (Zinc finger protein lsy-2): (larva Ce, in situ reporter) PMID:22901814; (L3 larva Ce, in situ reporter) PMID:22901814
- lurp-1 (UPAR/Ly6 domain-containing protein): (Nematoda Life Stage, in situ reporter) PMID:15338614
- M03E7.1: (Nematoda Life Stage, in situ reporter) PMID:15338614
- M106.3: (Nematoda Life Stage, in situ reporter) PMID:15338614
- mab-21: (Nematoda Life Stage, in situ reporter) PMID:15338614
- maco-1: (Nematoda Life Stage, in situ reporter) PMID:24098140; (Nematoda Life Stage, in situ reporter) PMID:21437263; 1 more
- madd-2 (E3 ubiquitin-protein ligase TRIM9): (Nematoda Life Stage, in situ reporter) PMID:15338614
- madd-4: (Nematoda Life Stage, in situ reporter) PMID:15338614
- maea-1: (Nematoda Life Stage, in situ reporter) PMID:15338614
- mai-2 (ATPase inhibitor mai-2, mitochondrial): (Nematoda Life Stage, in situ reporter) PMID:15338614
- mak-2: (Nematoda Life Stage, in situ reporter) PMID:19737525
- manf-1: (Nematoda Life Stage, in situ reporter) PMID:29497057
- mask-1: (Nematoda Life Stage, in situ reporter) PMID:15338614
- mau-2: (Nematoda Life Stage, northern) PMID:15539489
- mbf-1: (Nematoda Life Stage, in situ reporter) PMID:15338614
- mbk-2: (Nematoda Life Stage, in situ reporter) PMID:12618396
- mboa-1: (Nematoda Life Stage, in situ reporter) PMID:15338614
- mboa-6: (Nematoda Life Stage, in situ reporter) PMID:15338614
- mca-3 (Calcium-transporting ATPase): (Nematoda Life Stage, in situ reporter) PMID:17343680
- mccc-1: (Nematoda Life Stage, in situ reporter) PMID:15338614
- mcm-2: (Nematoda Life Stage, in situ reporter) PMID:15338614
- mcm-3AP: (Nematoda Life Stage, in situ reporter) PMID:15338614
- mcp-1: (Nematoda Life Stage, in situ reporter) PMID:31968056
- mct-6: (Nematoda Life Stage, in situ reporter) PMID:15338614
- mdt-15: (Nematoda Life Stage, in situ reporter) PMID:15338614
- mec-12: (Nematoda Life Stage, in situ reporter) PMID:15338614
- mec-2: (Nematoda Life Stage, in situ reporter) PMID:15338614
- mec-5: (Nematoda Life Stage, in situ reporter) PMID:15338614
- mec-8: (Nematoda Life Stage, in situ reporter) PMID:15338614
- mecr-1: (Nematoda Life Stage, in situ reporter) PMID:15338614
- mep-1: (Nematoda Life Stage, in situ reporter) PMID:15338614; (L2 larva Ce, in situ reporter) PMID:22901814
- metl-1: (Nematoda Life Stage, in situ reporter) PMID:15338614
- mfb-1: (Nematoda Life Stage, in situ reporter) PMID:15338614; (Nematoda Life Stage, in situ reporter) PMID:25653375
- mfsd-6: (Nematoda Life Stage, in situ reporter) PMID:15338614
- mgrn-1 (RING-type E3 ubiquitin transferase): (Nematoda Life Stage, in situ reporter) PMID:15338614
- mig-10 (Abnormal cell migration protein 10): (Nematoda Life Stage, in situ reporter) PMID:15338614
- mig-17: (Nematoda Life Stage, in situ reporter) PMID:32255430
- mig-38 (Abnormal cell migration protein 38): (Nematoda Life Stage, in situ reporter) PMID:15338614
- mig-6: (Nematoda Life Stage, in situ reporter) PMID:15338614; (Nematoda Life Stage, in situ reporter) PMID:30661986
- mir-124: (Nematoda Life Stage, in situ reporter) PMID:20226079
- mir-58.1: (Nematoda Life Stage, in situ reporter) PMID:20226079
- miz-1: (Nematoda Life Stage, in situ reporter) PMID:15338614
- mkk-4: (Nematoda Life Stage, in situ reporter) PMID:15338614
- mks-6: (Nematoda Life Stage, in situ reporter) PMID:15338614
- mksr-1: (Nematoda Life Stage, in situ reporter) PMID:15338614
- mlc-3: (Nematoda Life Stage, in situ reporter) PMID:21611156
- mlc-5: (Nematoda Life Stage, in situ reporter) PMID:15338614
- mlp-1: (Nematoda Life Stage, in situ reporter) PMID:15338614
- mml-1: (L2 larva Ce, in situ reporter) PMID:22901814
- mnr-1: (Nematoda Life Stage, in situ reporter) PMID:15338614
- mom-5: (Nematoda Life Stage, in situ reporter) PMID:15620652
- mpk-1: (Nematoda Life Stage, in situ reporter) PMID:15338614
- mrp-2: (Nematoda Life Stage, in situ reporter) PMID:15338614
- mrp-6: (Nematoda Life Stage, in situ reporter) PMID:15338614
- mrp-7: (Nematoda Life Stage, in situ reporter) PMID:15338614
- mrpl-38: (Nematoda Life Stage, in situ reporter) PMID:15338614
- mrps-23: (Nematoda Life Stage, in situ reporter) PMID:15338614
- mstr-1: (Nematoda Life Stage, in situ reporter) PMID:15338614
- mtch-1: (Nematoda Life Stage, in situ reporter) PMID:15338614
- mthf-1: (Nematoda Life Stage, in situ reporter) PMID:15338614; (Nematoda Life Stage, in situ reporter) PMID:29858166
- mtss-1: (Nematoda Life Stage, in situ reporter) PMID:15338614
- mut-7: (Nematoda Life Stage, in situ reporter) PMID:15338614
- mvk-1: (Nematoda Life Stage, in situ reporter) PMID:15338614
- myrf-1 (Myelin regulatory factor homolog 1, N-terminal): (Nematoda Life Stage, in situ reporter) PMID:15338614
- nape-1: (Nematoda Life Stage, in situ reporter) PMID:21562563
- nas-11: (Nematoda Life Stage, in situ reporter) PMID:15338614
- nas-30: (Nematoda Life Stage, in situ reporter) PMID:15338614
- nas-31: (Nematoda Life Stage, in situ reporter) PMID:15338614
- nas-39: (Nematoda Life Stage, in situ reporter) PMID:15338614
- nasp-2: (Nematoda Life Stage, in situ reporter) PMID:15338614
- nca-2: (Nematoda Life Stage, in situ reporter) PMID:15338614
- nck-1: (Nematoda Life Stage, in situ reporter) PMID:21443870; (Nematoda Life Stage, in situ reporter) PMID:15338614
- ncl-1: (Nematoda Life Stage, in situ reporter) PMID:15338614
- ncs-2: (Nematoda Life Stage, in situ reporter) PMID:28494862
- ndk-1: (Nematoda Life Stage, in situ reporter) PMID:15338614
- ndua-12 (putative NADH dehydrogenase): (Nematoda Life Stage, in situ reporter) PMID:15338614
- ndua-5: (Nematoda Life Stage, in situ reporter) PMID:15338614
- nduf-7 (putative NADH dehydrogenase): (Nematoda Life Stage, in situ reporter) PMID:15338614
- nekl-3: (Nematoda Life Stage, in situ reporter) PMID:15338614
- nex-4: (Nematoda Life Stage, in situ reporter) PMID:15338614
- nfki-1: (Nematoda Life Stage, in situ reporter) PMID:28099418
- nft-1: (Nematoda Life Stage, in situ reporter) PMID:15338614
- ngp-1: (Nematoda Life Stage, in situ reporter) PMID:15338614
- nhl-2: (Nematoda Life Stage, in situ reporter) PMID:15338614
- nhr-112: (Nematoda Life Stage, in situ reporter) PMID:15338614
- nhr-17: (Nematoda Life Stage, in situ reporter) PMID:15338614
- nhr-185: (Nematoda Life Stage, in situ reporter) PMID:15338614
- nhr-20: (Nematoda Life Stage, in situ reporter) PMID:15338614
- nhr-22: (Nematoda Life Stage, in situ reporter) PMID:15338614
- nhr-237: (L3 larva Ce, in situ reporter) PMID:22901814
- nhr-30: (Nematoda Life Stage, in situ reporter) PMID:15338614
- nhr-4 (Nuclear hormone receptor family member nhr-4): (Nematoda Life Stage, in situ reporter) PMID:15338614
- nhr-50: (Nematoda Life Stage, in situ reporter) PMID:15338614
- nhx-8: (Nematoda Life Stage, in situ reporter) PMID:15338614
- nifk-1: (Nematoda Life Stage, in situ reporter) PMID:15338614
- nipi-3: (Nematoda Life Stage, in situ reporter) PMID:15338614
- nlf-1: (Nematoda Life Stage, in situ reporter) PMID:23522043
- nlg-1: (Nematoda Life Stage, in situ reporter) PMID:15338614
- nlp-43: (Nematoda Life Stage, in situ reporter) PMID:15338614
- nlp-5: (Nematoda Life Stage, in situ reporter) PMID:19875417
- nlp-57: (Nematoda Life Stage, in situ reporter) PMID:19875417
- nlp-60: (Nematoda Life Stage, in situ reporter) PMID:19875417
- nlp-7: (Nematoda Life Stage, in situ reporter) PMID:19875417
- nlr-1: (Nematoda Life Stage, in situ reporter) PMID:15338614
- nmt-1 (Glycylpeptide N-tetradecanoyltransferase;putative glycylpeptide N-tetradecanoyltransferase): (Nematoda Life Stage, in situ reporter) PMID:15338614
- nmy-1: (Nematoda Life Stage, in situ reporter) PMID:15338614
- nmy-2: (Nematoda Life Stage, in situ reporter) PMID:15338614
- nnt-1: (Nematoda Life Stage, in situ reporter) PMID:15338614
- noa-1 (G domain-containing protein): (Nematoda Life Stage, in situ reporter) PMID:15338614
- nob-1: (Nematoda Life Stage, in situ reporter) PMID:15338614
- nol-6 (Nucleolar protein 6): (Nematoda Life Stage, in situ reporter) PMID:15338614
- nonu-1: (Nematoda Life Stage, in situ reporter) PMID:15338614
- nphp-1 (Nephrocystin-1-like protein): (Nematoda Life Stage, in situ reporter) PMID:15338614
- npp-11: (Nematoda Life Stage, in situ reporter) PMID:15338614
- npp-18: (Nematoda Life Stage, in situ reporter) PMID:15338614
- npp-19: (Nematoda Life Stage, in situ reporter) PMID:15338614
- npr-13 (G-protein coupled receptors family 1 profile domain-containing protein;G_PROTEIN_RECEP_F1_2 domain-containing protein): (Nematoda Life Stage, in situ reporter) PMID:15338614
- npr-6: (Nematoda Life Stage, in situ reporter) PMID:15338614
- nprt-1: (Nematoda Life Stage, in situ reporter) PMID:15338614
- nra-4: (Nematoda Life Stage, in situ reporter) PMID:15338614
- nrx-1: (Nematoda Life Stage, in situ reporter) PMID:19875417
- nsf-1: (Nematoda Life Stage, in situ reporter) PMID:26291158
- nspd-9: (Nematoda Life Stage, in situ reporter) PMID:15338614
- nssp-62 (Neuropeptide-Like Protein): (Nematoda Life Stage, in situ reporter) PMID:19875417
- nssp-7: (Nematoda Life Stage, in situ reporter) PMID:15338614
- nstp-10: (Nematoda Life Stage, in situ reporter) PMID:15338614
- nstp-2 (UDP-xylose and UDP-N-acetylglucosamine transporter): (Nematoda Life Stage, in situ reporter) PMID:15338614
- nstp-4: (Nematoda Life Stage, in situ reporter) PMID:15338614
- nte-1: (Nematoda Life Stage, in situ reporter) PMID:15338614
- ntfc-1: (Nematoda Life Stage, in situ reporter) PMID:15338614
- ntl-2.1: (Nematoda Life Stage, in situ reporter) PMID:15338614
- oatr-1: (Nematoda Life Stage, in situ reporter) PMID:15338614
- obr-4: (Nematoda Life Stage, in situ reporter) PMID:15338614
- oct-1: (Nematoda Life Stage, in situ reporter) PMID:15338614
- octr-1: (Nematoda Life Stage, in situ reporter) PMID:15338614
- odr-3: (Nematoda Life Stage, in situ reporter) PMID:15338614
- odr-8: (Nematoda Life Stage, in situ reporter) PMID:15338614
- oga-1: (Nematoda Life Stage, in situ reporter) PMID:15338614
- ogdh-1: (Nematoda Life Stage, in situ reporter) PMID:15338614
- oig-1: (Nematoda Life Stage, in situ reporter) PMID:15338614
- ola-1: (Nematoda Life Stage, in situ reporter) PMID:35675262
- orai-1: (Nematoda Life Stage, in situ reporter) PMID:15338614
- osm-1: (Nematoda Life Stage, in situ reporter) PMID:15338614
- osm-10: (Nematoda Life Stage, in situ reporter) PMID:15338614
- osm-12: (Nematoda Life Stage, in situ reporter) PMID:15338614
- ostd-1: (Nematoda Life Stage, in situ reporter) PMID:15338614
- otub-3: (Nematoda Life Stage, in situ reporter) PMID:15338614
- paa-1: (Nematoda Life Stage, in situ reporter) PMID:15338614
- pabp-2: (Nematoda Life Stage, in situ reporter) PMID:15338614
- pad-1: (Nematoda Life Stage, in situ reporter) PMID:15338614
- pad-2: (Nematoda Life Stage, in situ reporter) PMID:15338614
- pak-2: (Nematoda Life Stage, in situ reporter) PMID:15338614
- pals-22: (Nematoda Life Stage, in situ reporter) PMID:36191002
- pals-25: (Nematoda Life Stage, in situ reporter) PMID:36191002
- pals-26: (Nematoda Life Stage, in situ reporter) PMID:15338614
- pamn-1: (Nematoda Life Stage, in situ reporter) PMID:15338614; (Nematoda Life Stage, in situ reporter) PMID:29487130
- panl-2: (Nematoda Life Stage, in situ reporter) PMID:15338614
- pap-1: (Nematoda Life Stage, in situ reporter) PMID:15338614
- paqr-2 (Adiponectin receptor protein): (Nematoda Life Stage, in situ reporter) PMID:15338614
- par-1 (Serine/threonine-protein kinase par-1): (Nematoda Life Stage, in situ reporter) PMID:15338614
- parg-1: (Nematoda Life Stage, in situ reporter) PMID:15338614
- pars-2: (Nematoda Life Stage, in situ reporter) PMID:15338614
- pat-2: (Nematoda Life Stage, in situ reporter) PMID:15338614
- pat-4: (Nematoda Life Stage, in situ reporter) PMID:15338614
- pbrm-1: (Nematoda Life Stage, in situ reporter) PMID:15338614
- pcca-1: (Nematoda Life Stage, in situ reporter) PMID:15338614
- pcyt-1: (Nematoda Life Stage, in situ reporter) PMID:15338614
- pde-1: (Nematoda Life Stage, in situ reporter) PMID:15338614
- pde-2: (Nematoda Life Stage, in situ reporter) PMID:15338614
- pde-3 (Phosphodiesterase;putative 3',5'-cyclic phosphodiesterase pde-3): (Nematoda Life Stage, in situ reporter) PMID:15338614
- pdfr-1 (Calcitonin receptor-like protein 1): (Nematoda Life Stage, in situ reporter) PMID:15338614
- pdhb-1: (Nematoda Life Stage, in situ reporter) PMID:15338614
- pdi-6: (Nematoda Life Stage, in situ reporter) PMID:15338614
- pdl-1: (Nematoda Life Stage, in situ reporter) PMID:15338614
- peli-1 (Protein pellino): (Nematoda Life Stage, in situ reporter) PMID:15338614
- pelo-1: (Nematoda Life Stage, in situ reporter) PMID:15338614
- pes-7: (larva Ce, in situ reporter) PMID:32101740; (adult Ce, in situ reporter) PMID:32101740; 1 more
- pgal-1: (Nematoda Life Stage, in situ reporter) PMID:29487130
- pghm-1: (Nematoda Life Stage, in situ reporter) PMID:29487130
- pgp-2: (Nematoda Life Stage, in situ reporter) PMID:15338614
- pgp-4: (Nematoda Life Stage, in situ reporter) PMID:15338614
- pgp-9 (P-GlycoProtein related): (Nematoda Life Stage, in situ reporter) PMID:15338614
- pgph-2: (Nematoda Life Stage, in situ reporter) PMID:15338614
- phac-1: (Nematoda Life Stage, in situ reporter) PMID:15338614
- phb-2: (Nematoda Life Stage, in situ reporter) PMID:15338614
- phdh-1: (Nematoda Life Stage, in situ reporter) PMID:15338614
- phip-1: (Nematoda Life Stage, in situ reporter) PMID:15338614
- pifk-1B: (Nematoda Life Stage, in situ reporter) PMID:15338614
- pik-1: (Nematoda Life Stage, in situ reporter) PMID:28099418
- pinn-1: (Nematoda Life Stage, in situ reporter) PMID:15338614
- pkn-1: (Nematoda Life Stage, in situ reporter) PMID:15338614
- pld-1: (Nematoda Life Stage, in situ reporter) PMID:15338614
- plp-1: (Nematoda Life Stage, in situ reporter) PMID:15338614
- plrg-1: (Nematoda Life Stage, in situ reporter) PMID:15338614
- plx-1: (Nematoda Life Stage, in situ reporter) PMID:15338614
- pmr-1: (Nematoda Life Stage, in situ reporter) PMID:15338614
- pnk-4: (Nematoda Life Stage, in situ reporter) PMID:15338614
- ppk-1: (Nematoda Life Stage, in situ reporter) PMID:18037397; (Nematoda Life Stage, in situ reporter) PMID:15338614
- ppk-2: (Nematoda Life Stage, in situ reporter) PMID:15338614
- ppk-3: (Nematoda Life Stage, in situ reporter) PMID:15338614
- ppm-1.A: (Nematoda Life Stage, in situ reporter) PMID:15338614
- pps-1: (Nematoda Life Stage, in situ reporter) PMID:15338614
- pptr-1: (Nematoda Life Stage, in situ reporter) PMID:15338614
- pptr-2: (Nematoda Life Stage, in situ reporter) PMID:15338614
- pqbp-1.1: (Nematoda Life Stage, in situ reporter) PMID:15338614
- pqe-1: (Nematoda Life Stage, in situ reporter) PMID:15338614
- prdx-2: (Nematoda Life Stage, in situ reporter) PMID:15338614
- prel-1: (Nematoda Life Stage, in situ reporter) PMID:15338614
- prk-1: (Nematoda Life Stage, in situ reporter) PMID:15338614
- prmt-1: (Nematoda Life Stage, in situ reporter) PMID:15338614
- prp-40: (Nematoda Life Stage, expression assay) PMID:34348142
- prps-1: (Nematoda Life Stage, in situ reporter) PMID:15338614
- pssy-1: (Nematoda Life Stage, in situ reporter) PMID:15338614
- ptb-1: (Nematoda Life Stage, in situ reporter) PMID:15338614
- ptl-1: (Nematoda Life Stage, in situ reporter) PMID:15338614
- ptp-3: (Nematoda Life Stage, immunohistochemistry) PMID:11959824
- ptr-19: (Nematoda Life Stage, in situ reporter) PMID:15338614
- ptr-5: (Nematoda Life Stage, in situ reporter) PMID:15338614
- ptrn-1: (Nematoda Life Stage, in situ reporter) PMID:24569480
- pxd-1: (Nematoda Life Stage, in situ reporter) PMID:15338614
- R02E12.4: (Nematoda Life Stage, in situ reporter) PMID:15338614
- R02F2.1: (Nematoda Life Stage, in situ reporter) PMID:15338614
- R04F11.5: (Nematoda Life Stage, in situ reporter) PMID:15338614
- R05G6.1: (Nematoda Life Stage, in situ reporter) PMID:15338614
- R07G3.8: (Nematoda Life Stage, in situ reporter) PMID:15338614
- R10F2.5 (Cytochrome P450): (Nematoda Life Stage, in situ reporter) PMID:15338614
- R11.3: (Nematoda Life Stage, in situ reporter) PMID:15338614
- R12E2.13 (MIR domain-containing protein): (Nematoda Life Stage, in situ reporter) PMID:15338614
- R13H7.2: (Nematoda Life Stage, in situ reporter) PMID:15338614
- R144.10: (Nematoda Life Stage, in situ reporter) PMID:15338614
- R144.11: (Nematoda Life Stage, in situ reporter) PMID:15338614
- R166.2: (Nematoda Life Stage, in situ reporter) PMID:15338614
- R53.5: (Nematoda Life Stage, in situ reporter) PMID:15338614
- rab-1: (Nematoda Life Stage, in situ reporter) PMID:15338614
- rab-3: (Nematoda Life Stage, in situ reporter) PMID:26291158
- rab-30: (Nematoda Life Stage, in situ reporter) PMID:15338614
- rab-6.2 (Ras-related protein rab-6.2): (Nematoda Life Stage, in situ reporter) PMID:15338614
- ral-1 (small monomeric GTPase): (Nematoda Life Stage, in situ reporter) PMID:15338614
- rap-1: (Nematoda Life Stage, in situ reporter) PMID:15338614
- rap-2: (Nematoda Life Stage, in situ reporter) PMID:15338614
- rbm-26: (Nematoda Life Stage, in situ reporter) PMID:15338614
- rcat-1: (adult Ce, in situ reporter) PMID:22901814; (L3 larva Ce, in situ reporter) PMID:22901814
- rege-1: (Nematoda Life Stage, in situ reporter) PMID:15338614
- repo-1: (Nematoda Life Stage, in situ reporter) PMID:15338614
- rer-1: (Nematoda Life Stage, in situ reporter) PMID:15338614
- ret-1: (larva Ce, in situ reporter) PMID:27821431; (adult Ce, in situ reporter) PMID:27821431
- rfc-2: (Nematoda Life Stage, in situ reporter) PMID:15338614
- rfgp-2: (Nematoda Life Stage, in situ reporter) PMID:15338614
- rfl-1: (Nematoda Life Stage, in situ reporter) PMID:15338614
- rga-6: (Nematoda Life Stage, in situ reporter) PMID:15338614
- rgef-1: (Nematoda Life Stage, in situ reporter) PMID:21482356; (Nematoda Life Stage, in situ reporter) PMID:11493519; 1 more
- rgl-1: (Nematoda Life Stage, in situ reporter) PMID:15338614
- rgs-1: (Nematoda Life Stage, in situ reporter) PMID:15338614
- rgs-5: (Nematoda Life Stage, in situ reporter) PMID:15338614
- rgs-9: (Nematoda Life Stage, in situ reporter) PMID:15338614
- rhgf-1 (Guanine nucleotide exchange factor): (Nematoda Life Stage, in situ reporter) PMID:25359212
- rhgf-2: (3-fold embryo Ce, immunohistochemistry) PMID:26188247; (2-fold embryo Ce, immunohistochemistry) PMID:26188247; 2 more
- rhr-1: (Nematoda Life Stage, in situ reporter) PMID:15338614
- rib-1 (Exostosin-1 homolog): (all stages Ce, in situ reporter) PMID:28068429
- ric-19 (Resistance to inhibitors of cholinesterase protein 19): (Nematoda Life Stage, in situ reporter) PMID:26291158
- ric-4 (Synaptosomal-associated protein): (Nematoda Life Stage, in situ reporter) PMID:26291158; (Nematoda Life Stage, in situ reporter) PMID:15338614
- ric-8: (Nematoda Life Stage, in situ reporter) PMID:15338614
- rimb-1: (Nematoda Life Stage, in situ reporter) PMID:31530643
- riok-1 (Serine/threonine-protein kinase RIO1): (Nematoda Life Stage, in situ reporter) PMID:24929033
- rnf-145: (Nematoda Life Stage, in situ reporter) PMID:15338614
- rnr-1: (Nematoda Life Stage, in situ reporter) PMID:15338614
- rol-3: (Nematoda Life Stage, in situ reporter) PMID:15338614
- rom-1: (Nematoda Life Stage, in situ reporter) PMID:15338614
- rpl-11.2 (Large ribosomal subunit protein uL5B): (Nematoda Life Stage, in situ reporter) PMID:15338614
- rpl-12: (Nematoda Life Stage, in situ reporter) PMID:15338614
- rpl-17: (Nematoda Life Stage, in situ reporter) PMID:15338614
- rpl-19: (Nematoda Life Stage, in situ reporter) PMID:15338614
- rpl-23: (Nematoda Life Stage, in situ reporter) PMID:15338614
- rpl-24: (Nematoda Life Stage, in situ reporter) PMID:15338614
- rpl-28 (Large ribosomal subunit protein eL28): (Nematoda Life Stage, in situ reporter) PMID:15338614
- rpl-32: (Nematoda Life Stage, in situ reporter) PMID:15338614
- rpl-34 (Large ribosomal subunit protein eL34): (Nematoda Life Stage, in situ reporter) PMID:15338614
- rpl-7A: (Nematoda Life Stage, in situ reporter) PMID:15338614
- rplp-0: (Nematoda Life Stage, in situ reporter) PMID:15338614
- rpm-1: (Nematoda Life Stage, immunohistochemistry) PMID:18224716; (Nematoda Life Stage, in situ reporter) PMID:15338614
- rpn-3: (Nematoda Life Stage, in situ reporter) PMID:15338614
- rpn-8 (26S proteasome non-ATPase regulatory subunit 7): (Nematoda Life Stage, in situ reporter) PMID:15338614
- rps-15A (Ribosomal Protein, Small subunit): (Nematoda Life Stage, in situ reporter) PMID:15338614
- rps-21: (Nematoda Life Stage, in situ reporter) PMID:15338614
- rps-23: (Nematoda Life Stage, in situ reporter) PMID:15338614
- rps-29: (Nematoda Life Stage, in situ reporter) PMID:15338614
- rps-4: (Nematoda Life Stage, in situ reporter) PMID:15338614
- rpsa-1: (Nematoda Life Stage, in situ reporter) PMID:15338614
- rpt-3: (Nematoda Life Stage, in situ reporter) PMID:15338614
- rpt-4: (Nematoda Life Stage, in situ reporter) PMID:15338614
- rpt-5: (Nematoda Life Stage, in situ reporter) PMID:15338614
- rpy-1: (Nematoda Life Stage, in situ reporter) PMID:15338614
- rrf-3: (Nematoda Life Stage, in situ reporter) PMID:15338614
- rsbp-1: (Nematoda Life Stage, in situ reporter) PMID:21611156
- rskn-2: (Nematoda Life Stage, in situ reporter) PMID:15338614
- rsp-1: (Nematoda Life Stage, in situ reporter) PMID:15338614
- rsp-3: (Nematoda Life Stage, in situ reporter) PMID:15338614
- rsp-8: (Nematoda Life Stage, in situ reporter) PMID:15338614
- rtfo-1: (Nematoda Life Stage, in situ reporter) PMID:15338614
- rund-1: (Nematoda Life Stage, in situ reporter) PMID:15338614
- sad-1 (Serine/threonine kinase SAD-1): (Nematoda Life Stage, immunohistochemistry) PMID:11182085; (Nematoda Life Stage, in situ reporter) PMID:15338614; 1 more
- saeg-2: (adult hermaphrodite Ce, in situ reporter) PMID:22901814
- sago-1: (Nematoda Life Stage, in situ reporter) PMID:15338614
- sahd-1: (Nematoda Life Stage, in situ reporter) PMID:15338614
- sams-3: (Nematoda Life Stage, in situ reporter) PMID:15338614
- sams-5: (Nematoda Life Stage, in situ reporter) PMID:15338614
- sax-3: (Nematoda Life Stage, in situ reporter) PMID:29463707
- sax-7: (Nematoda Life Stage, immunohistochemistry) PMID:11502758; (Nematoda Life Stage, in situ reporter) PMID:30117807
- scav-3: (Nematoda Life Stage, in situ reporter) PMID:15338614
- scd-1: (Nematoda Life Stage, in situ reporter) PMID:15338614
- scd-2: (Nematoda Life Stage, in situ reporter) PMID:15338614
